Transcription factor: RLF (RLF zinc finger)
Species: Homo sapiens
Database: ChEA3 tissue library, breast
Content: genes co-expressed with the factor in samples of this tissue

Co-expressed genes (300):
ZNF644, ZNF184, ZNF654, WDR47, USP38, MAP3K2, JMJD1C, SIRT1, GPBP1, UBE2D1, ABHD17B, SMCHD1, ZNF267, RASA2, KLHL15, MSL2, RANBP2, PNRC1, DDX3X, PHF3, GPR183, RGPD8, WAPL, CHD1, ZBTB11,
BACH1, ZBTB21, LTN1, ZBTB1, BLTP3B, IPMK, ZNF420, RP11-10L12.2, RLIM, TOPORS, HNRNPLL, RP11-4K3__A.3, MORC3, RP3-472M2.2, ICE1, KLHL28, C21orf91, JMY, CD83, CCSER2, ZNF845, ZZZ3, SPTY2D1, PPP4R2, RPL21P1,
RBM27, ZNF148, TMF1, USPL1, RYBP, FAM13B, BCLAF1, CTDSPL2, RAPGEF2, CCNT1, EPC2, ZNF451, ZUP1, SETX, CEBPZ, TRAV26-1, EIF2AK3, SP4, PIKFYVE, TIPARP, FANCM, ERCC6L2, RP11-631M6.3, USP12, OSBPL11,
CREBRF, OTUD4, ZNF14, NUP153, CBX5P1, SSR1, PTP4A2, ZNF510, PIAS1, NKRF, TAB2, PELI1, SMARCA5, RP11-201O14.1, VCPIP1, FHIP2A, KBTBD2, CEP350, CTC-412M14.5, EID3, MIB1, CREB1, SP3, SOS2, NPAT,
ZMYM1, ATF2, RP11-18B3.2, AC069063.2, RP11-422P24.9, RP13-228J13.8, PIGA, CUL3, MTND1P5, RP11-1074O12.1, LRIF1, KDM6A, KCNG3, PMAIP1, ZNF286A, RGS17P1, RP11-449H3.3, INO80D, NPM1P26, ZC3HAV1, GPR171, FOXN2, ARL5B, TNFAIP3, PPIL4,
PGAM1P3, CTD-3187F8.6, RNMT, STK17B, CD69, EML4, RP4-724P12.1, IGHV3-62, DNAJC27, FBXO34, OTULIN, RP3-347M6.3, RPL17P37, ZNF227, RBM15, ZFX, ZBTB24, RNGTT, STAG1, FEM1C, RP1-107N3.2, TRAPPC8, N4BP2, AC092570.1, CDC40,
RP11-304F15.5, ARK2N, OSBPL8, ZMYM4, IGKV1OR2-6, FNIP1, USP8P1, ZNF281, PPP4R3A, ZBTB33, ANKRD13C, ARHGAP5, RP11-231N9.1, RIF1, CSNK1G3, YTHDF3, TRAF6, SMG1P2, LTO1, TMEM74, SGMS1, ADAM17, PTGER4, PRMT9, ZNF800,
RPS15AP16, BTF3L4P3, MATR3, RP11-504P24.5, OR4C46, ZNF398, SCAF8, AC008850.3, PCF11, PKN2, ATP11B, ZNF443, AGTPBP1, GPR174, PLXDC2, SLC25A14P1, FBXW7, PPP1R2, NIPBL, ZNF564, SUMO4, CXCL2, AC010132.11, AC073052.1, SUGT1P2,
CTD-2561J22.1, RP11-616L12.4, MAPK8, ZNF614, YES1, RAB11FIP2, NUP54, RETREG3, FOXJ3, DNAJB9, MARCHF7, FANCB, IFNG, RP11-107K17.2, DYRK1A, SMIM18, ABI1, ZNF134, ZFR, APC, TAF1B, RP11-737O24.3, MOB1A, RP13-824C8.2, UBTD2,
C3orf38, TBC1D23, CUL5, TANK, MGA, NANOGP4, USP25, SOCS4, SRFBP1, DENND4A, TUT7, NOL10, RMP64, LRRC40, EXOC8, BAZ1A, CBX1P1, RP1-6P5.2, RGPD1, UBE2D3, RBAK, NUP58, TLK1P1, TAGAP, ASTE1,
ZNF354C, RAB8B, CEP192, NAP1L4P1, MTCO1P17, POLR2B, SPAST, DDX20, QSER1, USP9X, ZFAND5, ATR, TAF4B, PNPLA8, RBM12, ZNF12, FUBP1, PIBF1, ZBTB35, G3BP2, CCNT2, FBXO45, VCPKMT, EPS15, AC007256.5,
PHACTR2, ATP11C, CREM, AHR, KIDINS220, BIRC6, ARHGAP42P1, RP11-616M17.1, ZBTB10, ACAP2, SENP6, NIN, ZNF254, DNAAF2, ZNF627, OBI1, AC023128.2, KATNA1, USP34, ZNF280C, STRN, PHF6, GCNT7, C2orf69, MSH6
